Organism: Arabidopsis thaliana
Source: Gene Ontology annotations
Aspect: molecular function
Evidence codes: EXP inferred from experiment; IBA biological aspect of ancestor; IDA direct assay; IEA electronic annotation; ISS sequence or structural similarity

Genes annotated directly (3):
- ICME-LIKE1 (alpha/beta-Hydrolases superfamily protein): enables, ISS; IBA; IEA
- ICME-LIKE2 (alpha/beta-Hydrolases superfamily protein): enables, ISS; IBA; IEA
- PCME: enables, IDA PMID:16870359; EXP PMID:18957507; IBA; IEA

GO term: prenylcysteine methylesterase activity
Catalysis of the reaction: protein C-terminal S-farnesyl-L-cysteine methyl ester + H2O = protein C-terminal S-farnesyl-L-cysteine + methanol + H+.
Identifier: GO:0010296
Parent terms: is a protein methylesterase activity
